Organism: Candida albicans SC5314
Source: Gene Ontology annotations
Aspect: molecular function
Evidence codes: IBA biological aspect of ancestor

Genes annotated directly (1):
- CSM1: enables, IBA

GO term: microtubule site clamp
The binding activity of a molecule that attaches the spindle microtubules to the kinetochore.
Identifier: GO:1990644
Parent terms: is a protein-macromolecule adaptor activity
